# Antley Bixler syndrome

Organism: Homo sapiens
Source: Enrichr library Rare Diseases AutoRIF ARCHS4 Predictions
Set type: genes associated with a disease
Resource: https://amp.pharm.mssm.edu/geneshot/

Genes (200):
RBP4, C4B, APOA5, SLCO1B1, DHCR7, GNMT, HSD11B1, FETUB, HPX, HAO2, ADH1B, SERPINA5, DIO1, AKR1C4, GLYATL1, APOC4-APOC2, PAH, ABCG5, GYS2, SAA4, CYP2A6, CPN2, ABCB4, F7, SLC25A47,
AOX1, TF, ADH1A, ADH6, SERPIND1, CPB2, PON1, TSKU, TAT, SERPINA4, ARG1, CYP11A1, RP4-608O15.3, FMO3, PRODH2, ORM2, HSD3B2, C5, C1S, STAR, APOH, UGT2B4, MTARC2, F9, GATM,
GLYAT, MTND4P20, APOC3, ACSM5, UGT1A9, FGB, SLC39A14, AGXT, CYP21A2, ALDH3A2, ACOT12, PGLYRP2, GJB1, LDLR, BHMT2, HGFAC, SULT2A1, SLC22A1, IGFALS, NR5A1, EHHADH, RBP5, SERPINC1, PLG, PLGLB2,
APOF, HABP2, FCN2, ANG, ACSM2B, VTN, C4A, HGD, ITIH3, ABCB11, BAAT, POR, CFHR1, F12, SLC22A7, GBP7, TDO2, KLKB1, ALB, HPR, CYP4A22, ABCG8, CFHR3, F11, SLC2A2,
ADH4, RGN, F2, G6PC1, FGA, MST1, UGT2B7, APOC2, C8A, UGT2B15, KNG1, CYP2D6, SEC16B, SHMT1, AADAC, CYP8B1, HRG, LSS, SLC38A3, DMGDH, NR1I2, CYP2B6, CYP17A1, UGT2B10, NAT2,
CYP4A11, C3, MASP2, CES1, DAO, MAT1A, ACSM2A, CYP2C18, NR1H4, C6, LPA, INHBC, APOC4, AMBP, FGL1, HAO1, ASGR2, SERPINA10, DPYS, A1CF, ENTPD5, AMDHD1, BHMT, AFM, PIPOX,
ACOX2, FDX1, F13B, ALDH4A1, HSD17B6, CYP2E1, UGT1A3, SLC10A1, CYP2C9, APOC1, ANGPTL3, ITIH4, PC, APCS, UGT1A4, ORM1, CYP11B1, CYP2A7, C3P1, TMPRSS6, SCARB1, CYP4F2, CYP2C8, CFB, CFHR4,
CFHR2, ITIH1, CFHR5, RARRES2, FGG, HPD, PCK2, AGXT2, C4BPA, EPHX1, MBL2, HPN, C9, HP, C8B, PROC, SERPINA11, SLC28A1, GLYCTK, OTC, UROC1, CFH, FTCD, SERPINF2, PLA2G12B
